microRNA set: CUGUUAC
Species: Gallus gallus
Database: miEAA, miRBase Seed family mature

microRNAs (1):
gga-miR-6543-5p
